Organism: Xenopus laevis
Source: Gene Ontology annotations
Aspect: biological process
Evidence codes: IEA electronic annotation; ISS sequence or structural similarity

Genes annotated directly (3):
- mapk8ip2.S (mitogen-activated protein kinase 8 interacting protein 2 S homeolog): acts upstream of or within, IEA
- ephb1.S (EPH receptor B1 S homeolog): acts upstream of or within, ISS
- mapk8ip2.L (mitogen-activated protein kinase 8 interacting protein 2 L homeolog): acts upstream of or within, IEA

Further genes annotated to more specific terms (24):
- tnfrsf19.S (tumor necrosis factor receptor superfamily member 19 S homeolog)
- ern1.S (endoplasmic reticulum to nucleus signaling 1 S homeolog)
- wnt11.S (Wnt family member 11 S homeolog)
- tnfrsf19.L (tumor necrosis factor receptor superfamily member 19 L homeolog)
- traf4.L (TNF receptor associated factor 4 L homeolog)
- dusp10.L (dual specificity phosphatase 10, gene 1 L homeolog)
- axin1.L (axin 1 L homeolog)
- map3k10.L (mitogen-activated protein kinase kinase kinase 10 L homeolog)
- ern2.S (endoplasmic reticulum to nucleus signaling 2 S homeolog)
- sh3rf1.S (SH3 domain containing ring finger 1 S homeolog)
- tlr3.L (toll like receptor 3 L homeolog)
- aida.S (axin interactor, dorsalization associated S homeolog)
- mak.L (male germ cell associated kinase L homeolog)
- wnt11b.L (wingless-type MMTV integration site family, member 11B L homeolog)
- taok1.S (TAO kinase 1 S homeolog)
- dact1.L (dishevelled-binding antagonist of beta-catenin 1 L homeolog)
- eda2r.L (ectodysplasin A2 receptor L homeolog)
- ern1.L (endoplasmic reticulum to nucleus signaling 1 L homeolog)
- ern2.L (endoplasmic reticulum to nucleus signaling 2 L homeolog)
- edar.S (ectodysplasin A receptor S homeolog)
- edar.L (ectodysplasin A receptor L homeolog)
- aida.L (axin interactor, dorsalization associated L homeolog)
- taok1.L (TAO kinase 1 L homeolog)
- dusp10.S (dual specificity phosphatase 10, gene 1 S homeolog)

GO term: regulation of JNK cascade
Any process that modulates the frequency, rate or extent of signal transduction mediated by the JNK cascade.
Identifier: GO:0046328
Parent terms: is a regulation of MAPK cascade
Regulates: regulates JNK cascade
Child terms with annotated genes: negative regulation of JNK cascade (5); positive regulation of JNK cascade (19)
